Organism: Caenorhabditis elegans
Source: WormBase development annotations

Genes expressed at this stage: WBPaper00040986 (71):
- alr-1 (Homeobox ARX homolog alr-1)
- ama-1 (DNA-directed RNA polymerase II subunit RPB1)
- attf-4 (AT hook-containing protein attf-4)
- B0310.2 (C2H2-type domain-containing protein;Putative zinc finger protein B0310.2)
- C25D7.10 (TPT domain-containing protein)
- C50F7.5 (Basic proline-rich protein)
- cdc-5L (Cell division cycle 5-like protein)
- ceh-16 (Homeobox protein engrailed-like ceh-16)
- ceh-21 (Homeobox protein ceh-21)
- ceh-32 (Homeobox protein ceh-32)
- ceh-41 (Homeobox domain-containing protein)
- ceh-43 (Homeobox domain-containing protein;Homeobox protein ceh-43)
- ceh-6 (Homeobox protein ceh-6)
- cep-1 (Transcription factor cep-1)
- cnd-1 (Neurogenic differentiation factor 1)
- dhhc-10 (Palmitoyltransferase)
- die-1 (C2H2-type domain-containing protein)
- dpy-31 (Zinc metalloproteinase dpy-31)
- dsl-1 (Delta-like protein dsl-1)
- eef-1A.1 (Elongation factor 1-alpha)
- egl-27 (Egg-laying defective protein 27;GATA-type domain-containing protein)
- egl-5 (Homeobox protein egl-5)
- elt-1 (GATA-type domain-containing protein;Transcription factor elt-1)
- elt-6 (Transcription factor elt-6)
- eor-1 (C2H2-type domain-containing protein;Zinc finger protein)
- F16B12.6 (DUF7747 domain-containing protein)
- F21D5.9 (C2H2-type domain-containing protein)
- fkh-4 (Forkhead box protein fkh-4)
- gadr-1 (pseudo)
- ges-1 (Gut esterase 1)
- glp-1 (glp-1/Notch intracellular domain)
- lin-11 (Protein lin-11)
- lin-26 (Transcription factor lin-26)
- lin-32 (Protein lin-32)
- lin-39 (Homeobox protein lin-39)
- lsy-27 (Zinc finger protein lsy-27)
- mab-5 (Homeobox protein mab-5)
- madf-10 (MADF domain-containing protein)
- mir-57 (ncRNA)
- mnm-2 (Zinc finger protein mnm-2)
- moe-3 (CCCH-type zinc finger protein moe-3)
- myrf-2 (Myelin regulatory factor homolog 2, N-terminal)
- nfyb-1 (Nuclear transcription factor Y subunit nfyb-1)
- nhr-171 (Nuclear receptor domain-containing protein)
- nhr-23 (Nuclear hormone receptor family member nhr-23)
- nhr-25 (Nuclear hormone receptor family member nhr-25)
- nhr-49 (NR LBD domain-containing protein;Nuclear hormone receptor family member nhr-49)
- nhr-68 (NR LBD domain-containing protein;Nuclear hormone receptor family member nhr-68)
- nhr-69 (Nuclear hormone receptor family member nhr-69)
- pal-1 (Homeobox protein pal-1)
- pbrm-1 (Bromo domain-containing protein;HMG box domain-containing protein)
- pgp-3 (Multidrug resistance protein pgp-3)
- pha-4 (Defective pharyngeal development protein 4)
- R144.3 (C2H2-type domain-containing protein)
- rad-54.L2 (Helicase ARIP4;Helicase ATP-binding domain-containing protein)
- rbm-26 (C3H1-type domain-containing protein;RRM domain-containing protein)
- saeg-2 (Suppressor of activated egl-4 protein 2)
- sdz-28 (BTB domain-containing protein)
- sma-9 (Transcription factor sma-9)
- sup-37 (C2H2-type domain-containing protein)
- swsn-7 (ARID domain-containing protein;SWI/SNF chromatin remodeling complex subunit swsn-7)
- T22C8.3 (C2H2-type domain-containing protein)
- tbx-11 (Putative T-box protein 11)
- tbx-8 (T-box transcription factor tbx-8)
- tbx-9 (T-box transcription factor tbx-9)
- tlp-1 (Zinc finger protein tlp-1)
- tps-2 (Alpha,alpha-trehalose-phosphate synthase;Trehalose-6-phosphate phosphatase C-terminal domain-containing protein)
- ttx-3 (LIM/homeobox protein ttx-3)
- unc-130 (Forkhead box protein unc-130)
- vab-7 (Homeobox protein vab-7)
- zip-8 (bZIP transcription factor 8)

Life stage: 318 min post first-cleavage Ce
The time period encompassing the 318th minute post first cleavage at 20 Centigrade with respect to Sulston's lineage tree.
Identifier: WBls:0000429
Parent terms: is a occurrent; is a C. elegans life stage occurring during enclosing embryo; part of enclosing embryo Ce
